Organism: Homo sapiens
Source: Harmonizome dataset COSMIC Cell Line Gene Mutation Profiles
Set type: cell line
Association: gene-cell line associations by mutation of gene in cell line
Measurement: gene mutation by data aggregation

Genes (690):
ADAM22, SBF2, PLCB4, WFS1, LPXN, RAG1, SEC11A, TCEAL7, ARL8A, ESD, ANKRD62, ZNF716, AK9, PDS5A, CEP350, ENPEP, FAT2, WDR44, POLK, COL9A1, SPIRE2, COL11A2, SPATA31D1, GPRC5C, TTYH3,
OR6C4, FAN1, XIRP2, EFCAB5, PPARG, RNF38, SLC4A7, PTPN13, VARS2, STAB2, WDFY4, ITPRID2, GNAQ, SNX33, GABRG1, MMP15, TBC1D9B, MRPL28, LRP2, CCDC116, KIF4B, PLCXD2, GMNC, BIRC6, PPP6R1,
PRDM9, SSPN, ULBP3, UTP14A, ANTXR2, LAMTOR5, ZNF23, CCSER2, TDRD9, ZNF385B, PRR18, AGR3, PKHD1, STOM, ETV4, ZFPM2, IQUB, SPHKAP, NPDC1, NR4A3, KIAA1671, TRIM74, MUC16, OVCH1, L1CAM,
GSPT1, ABCA9, CEP120, STK32A, MTUS1, CDHR5, KCNJ5, KLC2, EPS8, OR56A1, CNTN6, MED21, MED26, TFPT, MAP6, DOCK9, STAP2, CYFIP1, PAN2, GTF3C2, ACP2, TTN, NOP14, MT1G, GSTK1,
P3H2, TMTC2, PADI1, ADGRB2, PRDX2, FSIP1, HEATR5A, ADHFE1, PDE6B, ADAR, ZNF569, CMKLR1, ZNF44, NUDT19, ZNF311, TET2, LRRK2, MCM9, RBMS3, SIRPA, MAST4, SLC22A20P, ABCF3, OR4C13, MGA,
RAP1GDS1, ZNF117, CEP112, MORC3, SLC22A15, RP1, AKR7A3, USP37, NRAP, GYG1, ANO2, TULP2, ADAMTS9, SPATA31D4, DCDC1, DDIT4, ZFHX4, ADCY8, FAM47C, ZFP30, ZNF354B, KCTD3, ABTB2, LAMB4, KCNU1,
AKNAD1, MAP4, VCAN, VARS1, CEP295, COL20A1, GPRASP2, RP1L1, WSCD1, EMILIN3, FOXN1, UNC13B, ARFGEF3, SCGB1A1, COL9A2, COX6C, EXT1, KIAA0825, FBN2, POM121, TAAR6, CAD, ALLC, MGAT5B, CASP14,
MTMR14, NCAM1, LRBA, GJD2, TNXB, MS4A14, HECW1, PXDNL, TSPYL4, KCNK7, GOLGA6D, PIDD1, NIP7, CYP2C19, SQOR, MAGEB17, PCDHA12, ABCA12, SLC15A3, ASTN2, SRGAP1, SYNRG, PRLR, ANGPT4, TAS1R1,
NFRKB, ARL16, SCN9A, MOB3B, ANKRD11, SLC9C1, AHRR, TSC2, SLC5A6, ZNF471, NRXN1, NXF5, EIF3H, ZFAND3, DLG5, SLC5A5, TBC1D24, KLHDC9, RIPK3, GCN1, WWC1, BCOR, MAN1A1, SLC9A6, SNX19,
PNKP, MAP2, DOT1L, IQCH, SGSM2, OFD1, MAP3K5, ABCA10, LAPTM4B, HRAS, IRX2, ARHGAP44, DDX11, RBM19, SERPINB1, SPTB, ELP3, CSTF3, IGSF1, FAM135B, DHX57, ZSWIM5, AHR, ZNF652, PCDHB8,
RAMP1, VPREB3, CCDC191, ZNF619, TBC1D14, CARMIL2, ALDH1A2, LOXL4, NHS, PDE4C, VN2R1P, PPP1R9A, SERPINE1, RTKN, THEM5, ADAMTS10, APOB, GABRQ, UGT1A7, UGT2B28, MYL1, KPNB1, COL4A5, QRSL1, SCGB1C1,
ELOA2, GRM1, OR6C75, MAN2A2, GPM6B, ARL4AP1, MYO3A, FAT3, CCDC15, ME2, GTF3C1, TNRC6C, SIGLEC10, MBD6, UTP20, STIL, STAT4, DNAI3, NR4A2, BMP3, MPDZ, ADGRL3, STOML1, COX18, PAX1,
UGT1A8, LSS, TACC2, INPP4A, SEMA6A, GALR1, CMYA5, ZNF729, TRIM28, SRMS, VWA3B, MID1, RPS6KA2, ERCC2, OBSCN, ITK, CREBBP, EML5, GNRHR, RECQL, RFX7, HNF4G, ITPKB, SPIRE1, TATDN2,
MAN2C1, TCP11L2, PCLO, PCSK6, EDC4, WIZ, SYT4, PAOX, NCAM2, CEMIP, HTR1A, DCAF8L1, SP140, CD2AP, RBMS1, PLCE1, CIITA, AHNAK2, COPG2, DSCAM, NR1D2, TBX20, EPSTI1, SLC49A3, CCKBR,
GTPBP3, CST3, MBD1, SEC16A, DOCK4, SCN11A, TMPRSS3, ARMC6, HLA-DRB1, CAMSAP2, OR2A12, GRID2, RNF180, KSR2, USP9X, DNAJC2, TENM2, AFAP1, HRNR, DNAJB11, CAMKK2, RRAD, SCUBE3, NT5DC2, MORC4,
LARGE1, ALG6, RHOBTB2, MYO5C, RASAL2, CLIP1, SLC26A11, CDH6, FNTA, TUBB, PDGFRB, SLC8A1, POLD1, SHC3, ITGA5, PRICKLE2, TLE2, GSTM4, PTPDC1, SACK1H, TMEM150A, CRAMP1, CILP2, CFAP36, OR52H1,
TARS3, TRAK2, LRP5, LHX8, CENPT, GAS2L2, DLC1, MARS2, PAK5, SLC17A4, UNC79, SLC68A1, MSR1, DMAC2, GTSE1, MEIS2, NF1, SYVN1, THNSL2, STAT2, LAMA2, SLC9C2, CACNG1, PRRC2C, BACE2,
GPRASP1, CYBB, FYCO1, CNTN5, FRMD4B, PRSS50, TP53, SEMG1, MAP3K4, ZNF276, CR2, RPL10L, HDAC6, KCNH7, NLRP11, OSGEPL1, KIAA1755, PLAA, ZNF816, ICAM2, IL17C, FOCAD, TMPRSS11E, ABCC9, RTTN,
CCDC73, COL7A1, GLUD2, ZNF551, UGT2B11, IL1R2, HINFP, COL19A1, FHAD1, LRP1B, LSR, TSPAN7, ANO5, EPPK1, CX3CR1, STXBP2, NID1, FER1L6, PAK6, RIF1, BRDT, NR3C1, SLC4A3, XPOT, MYLK,
KHDRBS2, BMPR2, SPEG, SEPTIN14, CLCN7, DFFB, MDC1, CFAP43, FCHSD1, MUC2, PLXNC1, PDE11A, SVIL, ALPP, HDAC10, APOBEC3A, ATP7A, ITGB2, DRGX, EXTL2, RHBDF2, SLC19A3, ZNF660, PTHLH, SHC4,
IKBIP, EME1, TAF15, DENND1A, PGBD1, RDH16, PLOD3, ARHGAP32, ATP6V1B2, MFSD6L, NSD1, TRPM6, PRKAG3, MXRA5, CCDC27, ZRSR2, PAQR3, OR51M1, KYAT1, SCAP, WDFY3, TMEM9, MDGA2, BLTP1, OR51I1,
SALL4, LSAMP, RASAL3, KCNG4, RIN2, SUCLG2, IKBKE, LIX1L, CROCC, CLK3, STK38, NACC2, RNF144B, NECTIN4, NDST1, PTPRH, FBXW7, NCOA6, L2HGDH, PNISR, MS4A8, RERGL, LRRIQ1, KLHDC10, FHDC1,
PLA2G4E, POLD2, ANKRD17, SLC6A11, IFT27, TPCN2, RAB27A, WT1, KCNMA1, STAC2, RAI2, LAS1L, OR5T2, HEXD, APCDD1, PPP1R12B, PCDH15, AHNAK, FZD2, FRG1, TIGD4, SMS, CALCA, DCC, PCDHGB1,
KCNJ6, MTFMT, PCDHB4, SI, PLA2R1, GRM4, SMARCD2, ASB15, PRMT5, CYP39A1, HTT, WDR37, HYDIN, MYOM2, TCP11, GRB7, GJA4, LTBR, HS1BP3, VHLL, SIGLEC12, BBS4, FAP, GRIK2, NCLN,
ALDH1L1, ANK3, FNDC3B, SGPP2, GPD2, TGFB1, TAL1, CALY, EFCAB9, PRIM1, MBNL1, XDH, RAB3GAP1, FAM47A, MFGE8, RAG2, SPRR1B, DNTTIP2, HUWE1, PSKH2, POM121L12, TAS1R2, SGCA, CDCP1, COL24A1,
RNF11, NTN5, SOCS4, NMUR2, MUC17, FAM193A, MGAT3, ZFP3, SV2B, ZFP69B, ADH1A, ANK2, PRF1, ATRX, CEP128, EYS, H2BW1, AADAC, KHSRP, CLPS, PNMA5, THBS3, MCF2L2, CPS1, IGHMBP2,
ZNF654, WDR87, SYNE1, NCDN, AP3B1, CCDC81, DMXL2, SPTLC1, IL33R, RYR1, ZNF676, TTLL7, ASXL2, MYBPC1, CLEC14A, OR1B1, ATP8A2, VANGL2, SLC37A3, MUC4, PTEN, NSD2, TMOD1, NAP1L3, TMEM168,
BRD1, NLRP2, IARS1, SEMA4G, EXPH5, HCN1, ALOX12, MLF1, CPED1, DARS1, ZEB2, SLC5A7, DGKG, ECH1, PLEC

Gene set: RPMI-8402
Human T cell acute lymphoblastic leukemia cell line; established from the peripheral blood of a 16-year-old woman with acute lymphoblastic leukemia (ALL) in 1972. (BRENDA Tissue and Enzyme Source Ontology, BTO_0001880)
